Organism: Macaca mulatta
Source: Gene Ontology annotations
Aspect: molecular function
Evidence codes: IEA electronic annotation

Genes annotated directly (2):
- CTSC (cathepsin C): enables, IEA
- CTSH (cathepsin H): enables, IEA

Further genes annotated to more specific terms (4):
APAF1, NKX3-1, ATP2A3, CASP8

GO term: peptidase activator activity involved in apoptotic process
Binds to and increases the activity of a peptidase that is involved in the apoptotic process.
Identifier: GO:0016505
Parent terms: is a peptidase activator activity
Child terms with annotated genes: cysteine-type endopeptidase activator activity involved in apoptotic process (5)
